Organism: Arabidopsis thaliana
Source: Gene Ontology annotations
Aspect: biological process
Evidence codes: IBA biological aspect of ancestor; IEA electronic annotation; IEP expression pattern; IGI genetic interaction; IMP mutant phenotype; TAS traceable author statement

Genes annotated directly (34):
- AGL26 (tRNA (cytidine(34)-2'-O)-methyltransferase): acts upstream of or within, IEP PMID:16021502
- DUR3 (urea-proton symporter DEGRADATION OF UREA 3 (DUR3)): acts upstream of or within, IEP PMID:17672841
- ACDO1 (Protein kinase superfamily protein): involved in, IMP PMID:23673981
- SWEET16 (Nodulin MtN3 family protein): involved in, IEP PMID:24028846
- CAT2: acts upstream of or within, IEP PMID:15032878 | involved in, IEA
- AT2G35612 (copper amine oxidase family protein): involved in, IEP PMID:24179096
- AT5G66815 (uncharacterized protein): involved in, IEP PMID:24179096; IEP PMID:25324386
- CEP8: involved in, IEP PMID:25324386
- AT1G06830 (Glutaredoxin family protein): acts upstream of or within, IGI with AT2G47880 PMID:28319056
- AT1G59835 (DNA-directed RNA polymerase II subunit RPB1-like protein): involved in, IEP PMID:24179096
- AT3G50610 (DNA-directed RNA polymerase II subunit RPB1-like protein): involved in, IEP PMID:25324386
- CAT3: acts upstream of or within, IEP PMID:15032878 | involved in, IEA
- DCL2 (dicer-like 2): involved in, TAS PMID:32376953
- AT1G29290 (B-cell lymphoma 6 protein): involved in, IEA
- AT2G47880 (Glutaredoxin family protein): acts upstream of or within, IGI with AT1G06830 PMID:28319056
- PES1 (Esterase/lipase/thioesterase family protein): involved in, IEP PMID:22623494
- PLDP2 (phospholipase D P2): acts upstream of or within, IEP PMID:16617110
- AT5G66816 (DNA-directed RNA polymerase II subunit RPB1-like protein): involved in, IEP PMID:25324386
- PERK13 (root hair specific 10): involved in, IEP PMID:34620427
- AT2G23440 (uncharacterized protein): involved in, IEP PMID:24179096; IMP PMID:24179096; IEP PMID:25324386
- GRF3: involved in, IEP PMID:21094157
- AT1G62880 (Cornichon family protein): involved in, IEP PMID:42120613
- PES2 (Esterase/lipase/thioesterase family protein): involved in, IEP PMID:22623494
- SWEET17 (Nodulin MtN3 family protein): involved in, IEP PMID:23583552
- CEP7: involved in, IEP PMID:25324386
- AT1G16950 (uncharacterized protein): involved in, IEP PMID:24179096; IEA
- AT1G79600 (Protein kinase superfamily protein): involved in, IMP PMID:23673981
- PLDEPSILON (phospholipase D alpha 4): acts upstream of or within, IMP PMID:19143999
- AT1G12390 (Cornichon family protein): involved in, IEP PMID:42120613
- AT1G47485 (carboxy-terminally encoded peptide protein): involved in, IEP PMID:24179096; IEP PMID:25324386
- CAT1 (catalase 1): acts upstream of or within, IEP PMID:15032878 | involved in, IEA
- ATG10 (autophagocytosis-associated family protein): involved in, IMP PMID:18245858
- ALN (allantoinase): acts upstream of or within, IEP PMID:18065556
- AT1G67480 (Galactose oxidase/kelch repeat superfamily protein): involved in, IEP PMID:40447910; IBA

Genes annotated directly: involved in, IBA (12):
APG5, APG7, APG8A, APG8H, ATG6, ATG8B, ATG8C, ATG8D, ATG8E, ATG8F, ATG8G, ATG8H

GO term: cellular response to nitrogen starvation
Any process that results in a change in state or activity of a cell (in terms of movement, secretion, enzyme production, gene expression, etc.) as a result of deprivation of nitrogen.
Identifier: GO:0006995
Parent terms: is a cellular response to starvation; is a cellular response to nitrogen levels
